# Prodromal Alzheimer's disease

Organism: Homo sapiens
Source: DisGeNET, all sources
Class: Mental or Behavioral Dysfunction

Score below 0.1, mostly text-mined (13):
- APOE (apolipoprotein E)
- CHI3L1 (chitinase 3 like 1)
- BCHE (butyrylcholinesterase)
- BDNF (brain derived neurotrophic factor)
- CALCR (calcitonin receptor)
- CRP (C-reactive protein)
- FEB1 (febrile convulsions 1)
- MME (membrane metalloendopeptidase)
- SNAP25 (synaptosome associated protein 25)
- BACE1 (beta-secretase 1)
- GSAP (gamma-secretase activating protein)
- CTNNBL1 (catenin beta like 1)
- MCIDAS (multiciliate differentiation and DNA synthesis associated cell cycle protein)

UMLS: C3805054
